Organism: Mus musculus
Source: Enrichr library MGI Mammalian Phenotype Level 4 2024
Set type: genes associated with a phenotype
Resource: http://www.informatics.jax.org/

Genes (25):
- Ace2 (angiotensin converting enzyme 2)
- Agl (amylo-1,6-glucosidase, 4-alpha-glucanotransferase)
- Aldoc (aldolase C, fructose-bisphosphate)
- Arid4a (AT-rich interaction domain 4A)
- Bach2 (BTB and CNC homology, basic leucine zipper transcription factor 2)
- Csnk1g2 (casein kinase 1, gamma 2)
- Drd2 (dopamine receptor D2)
- Egr2 (early growth response 2)
- Epas1 (endothelial PAS domain protein 1)
- Foxp2 (forkhead box P2)
- Hcrt (hypocretin)
- Hif1an (hypoxia-inducible factor 1, alpha subunit inhibitor)
- Mecp2 (methyl CpG binding protein 2)
- Nos1 (nitric oxide synthase 1, neuronal)
- Nucks1 (nuclear casein kinase and cyclin-dependent kinase substrate 1)
- Parp12 (poly (ADP-ribose) polymerase family, member 12)
- Pfn4 (profilin family, member 4)
- Phox2a (paired-like homeobox 2a)
- Phpt1 (phosphohistidine phosphatase 1)
- Pitx3 (paired-like homeodomain transcription factor 3)
- Rxfp2 (relaxin/insulin-like family peptide receptor 2)
- Ryr1 (ryanodine receptor 1, skeletal muscle)
- Syt17 (synaptotagmin XVII)
- Taar6 (trace amine-associated receptor 6)
- Thpo (thrombopoietin)

Set: Increased Pulmonary Respiratory Rate MP:0005573
